TMPPE
Homo sapiens, Enrichr library BioPlex 2017

Set type: proteins that physically interact with the named protein or belong to its complex
Resource: http://bioplex.hms.harvard.edu/

Genes (23):
P2RY12, HTR3C, CHRND, DKKL1, ADGRE5, BSCL2, CHRNA3, SLC39A8, C3AR1, REEP5, CDC50A, UPK1A, GRIA3, ASGR2, ASIC4, LYZL1, HTR2C, SLC22A9, SLC39A12, TMPRSS12, SLC6A15, ATP1B3, ENTREP1
